A375SKINCJ3
Homo sapiens, Harmonizome dataset DepMap CRISPR Gene Dependency

Melanoma cell line (Cancer Dependency Map)

Link: https://depmap.org/portal/cell_line/ACH-002003
Set type: cell line
Association: gene-cell line associations by sensitivity of cell line to gene knockdown
Measurement: relative cell proliferation

Genes (670):
SOAT1 NLRX1 GARIN5A CD80 THBS2 PRSS1 CDH16 ROPN1B MBP CPNE4 GRM5 IMPACT FGD4 ABCC5 KREMEN1 TSLP SH2B3 OSGIN2 ITPA PPBP NR6A1 C10orf105 SBK2 SPATA6L DHRS3
AP1S1 MSX1 MASP2 CPA1 RFX1 CCDC159 IFI27L2 HDC FRAT1 SHD CD4 PLEKHG4 RNF213 LOXL1 ARSF GALNT7 ATP10B PEBP4 AGT PLEKHG5 AFM PIGK HDHD3 ADRA1D C11orf91
PRR27 TMEM223 LILRA4 COQ8A SP140 MEIS3 PTP4A3 VCAN GSX1 SERPINB12 CDA RAP1A HTRA4 PRLHR PCSK7 RPRML UPK1A SMPD2 ST8SIA5 FBXL13 B3GNT3 BARHL1 SURF2 SPG21 CIMIP4
RP9 OR51Q1 GFRA1 APOL6 DNAJB7 STOX1 SENP5 KEL SERPINB1 FBP1 SLC41A3 TFPI FGD5 MN1 THSD1 LGALS4 TMEM70 YTHDF1 ADCK5 DNPEP BTC HTRA3 MAGEC3 TTYH2 YIF1B
MYL5 LGI1 ARHGEF17 FAM110D FHIP1A GRTP1 GFRA3 TACSTD2 HIBADH TMCO5A SPG7 HYCC1 PNPLA3 CYP2U1 OR2B3 MBOAT4 NRG1 ATG4D TRAF4 ARHGEF1 SLC18B1 ADGRL3 SLC39A11 CCL11 CFAP263
CYP4F2 FSCN2 SPATA16 FSTL4 RGS3 RLIG1 HDAC7 WDR72 SP4 AKR1B1 PTPRZ1 PRR4 PAPOLG CAMSAP1 CASKIN1 NOTCH3 MIF FIBIN GABARAPL1 DUSP4 ZNF662 HES5 MACROD1 NCALD SCN3B
C1QL2 ZIC2 LGALS16 IQCC LYSET FCRLB CASP5 SNCAIP C5orf52 USP28 TBC1D9B OSGEPL1 ZNF70 MS4A5 CFAP52 DEFB119 PPP1R15A SHB SEMA3F FKBP8 CHRM2 LAMB4 DDI1 ISL1 LIPH
SKOR1 ZNF142 MBD6 TTBK1 DNAAF3 ALB NECTIN1 CENPQ OR1N1 FKBP14 WDR38 P2RY6 ADGRG6 PEAK3 ITPRID1 HHAT C1orf185 IGFBP1 ARL10 GPR12 SRPX2 PLBD2 ZNF20 CMTM6 LNX1
NNAT SIGIRR LMBRD2 TTC39C HDAC5 RNF215 TAFA5 IER2 H2AZ2 BCAN RCC2 TCF15 HMHB1 TOX2 LPCAT1 SKAP1 CPN1 ESRRA DENND2A ZNF428 TEAD2 DNAJC5G HAAO NIBAN3 PTGER2
CEACAM16 ARRDC4 TEX14 BHLHA15 ANKRD23 EAF2 MEP1B TECPR2 TUBB2A DENND1C RBP1 TRIM22 UNG SCGB2B2 SSX2IP UACA ATF1 CYS1 CTIF JMJD4 AMFR FXYD2 SPACA1 UCMA TRPM2
MRAP L3HYPDH PPM1E C5AR2 MAP1LC3A CES5A XG SGSH NR4A2 ADCYAP1 DYDC2 DMRTC2 DRC5 OR2V1 ADAMTS8 MYOD1 SCGB1D4 SDR42E1 ACKR2 OR2Z1 TRPV4 MYBPHL ZNF614 ABI3 ZNF865
OR3A1 TRIM47 ANKRD33B PIEZO1 DUSP10 PDYN SLC22A15 TSC1 RLBP1 OR52B2 NUAK2 GPR75 PLXNA4 VEPH1 ACSM5 MIEF2 ABHD16A DCAF8 PEA15 GJD4 NANOS2 TCFL5 TUBA4A PKD2 PSME1
RELL1 MSRA PRKACA SLC30A2 BEST4 ODAD1 ZIC3 CEBPE FBXW9 MAGEB4 SOX10 OR13C5 HPN PLAG1 TPGS1 JOSD2 VIM SSTR2 TBC1D31 TMEM74 LEO1 TLX1 OTOP2 ZNF19 SLC39A1
OSMR GJB1 TSPAN5 TPBGL C1orf115 MBIP PCDH20 ECH1 SYT14 ATP2B2 CPS1 DRAXIN TIMP1 GNRH1 ANTXR1 NAPRT TMPRSS13 LOXL4 CREB3 CTTNBP2NL OR1D5 LRRIQ3 TMPRSS4 KRTAP16-1 SYNE4
TMEM132E GABARAPL2 SLC30A10 SLCO4C1 RBM6 PLA2G2F CER1 IDH3B DCAF12L2 PKP3 PIGM PODNL1 SLC35G2 TLR5 TTC34 TRIM41 NPL FKRP FABP3 MRGPRE FOXR1 SLC7A10 MEGF8 ZNF367 CRTC3
SLC9A5 MESD TBX6 OCM SH3BP5 OR6F1 CCDC120 TPD52L3 ANGEL1 SLC39A8 KCND3 ENDOG SLC12A9 KCNK5 PMAIP1 CACNG1 GJA4 KIAA1210 MT1F NR1D1 TMOD1 C16orf90 GPR3 FEZ1 ANKS6
LAMP3 SLC35E2B SYP SLC1A2 GML CXCL5 IZUMO2 MTMR12 F2RL2 GYS1 ZNF253 FGD2 ELK1 SCT BPIFA1 FAM186B DLX2 TDRD5 SEPTIN11 NALCN MICALL1 AKAIN1 CYP27B1 PDXP DAAM1
PPP1R1B C5orf63 DNAJC15 CBLL2 TMEM218 GPR62 OXT FKBP3 GIPR CCDC32 VAMP3 RASSF7 FEZF2 POTEF CYP11B2 DEFB131A METTL9 LRIT3 AIM2 RNF149 PLEKHA7 CORO7 TRAF3 FBF1 NAT9
ARL4A REX1BD ZNF169 CRIP3 EPHA7 RRAS CRP SAMD7 KLRC2 TYK2 DKK4 TMEM217 ENAH ADAP1 PUS7 GIMAP5 ACP7 ITGA1 KATNA1 GJA10 VPS37B BCAT2 ZNF467 RAB42 ANGPTL1
HOXA9 PLA2G4C ZBTB43 GGN LRATD1 GHRL PPEF1 GSC2 PIK3IP1 PLS1 LTBP3 PRRT4 CCL13 NLGN2 NCEH1 KLHL15 C11orf68 CALCRL ZNF697 APH1A N4BP3 TSPAN4 INSR SARAF OR9K2
ABCG2 SETD6 SIRT3 BZW2 GJD2 PUS3 PTGDR2 ZNF627 DSP PRDM12 NALF2 NCF2 CIZ1 PCIF1 PPARGC1B TRAPPC10 AHSG S100A14 CELF6 KPNA6 DES PTOV1 AOPEP CAST FAXDC2
PCDH12 EEIG1 GSTM4 ANKRD1 SUFU TMEM95 SLC13A2 TRPM8 ZW10 EMCN OR10AD1 DIAPH2 KLHDC9 DHTKD1 SPANXN5 TSPAN16 ATP4A TFE3 RSPO2 ZNF648 KLHDC8A VIL1 PDCD1LG2 OR52N4 FURIN
CGNL1 MUCL3 GLS2 FGF21 ATAD3C SLC36A2 CAPN9 SLC25A35 TUFT1 DYNC1I1 AQP5 SSTR1 TMEM127 CBR3 TDRD9 CNGA2 SNTG2 BEST2 PGAP2 MSL2 PRR18 UBQLNL ZFR2 LRRC8D KCNJ4
ABHD14A THAP12 IFFO1 SLC26A2 TNFRSF10B SP2 ZFP2 IFNE TUB RBMXL2 HEPACAM AKNA ALX4 FETUB APTX DMRT2 CORO1B RPUSD2 ISLR2 LIF ERICH3 ADGRF3 THEMIS C19orf73 CRTC1
OR10A4 PPP2R2A SLC16A6 RNASEL FAM120AOS ZDHHC9 OR7D4 SLC1A4 SLC22A16 CDIP1 PPP1R14A ZNF433 S1PR4 CLIC5 ACTA1 PPL ASCL5 H3-4 SRC SH2B1 CATSPER2 EMC6 COL27A1 CALCOCO1 PMEPA1
TRIM55 SACK1E RAB24 RUNDC3A PCDHGA6 DLEU7 HK2 ACHE OR6B3 PARP12 FOXN2 CIDEC TNNT1 SLC19A3 PAK1 ICAM4 NICOL1 MSRB1 CCDC137 SLTM PPP6C FOXB1 SLC15A2 SLIT1 TXNDC12
IMPDH1 THY1 ACTR3B METTL6 RNF182 VASN CELF2 KLHL33 NRN1L FARP1 RTN3 HMGXB3 ELF2 DLG4 RCBTB1 NABP2 MEF2A FANCD2OS FAM174B SH2D3A
